Gene list: lens fiber cell development
Species: Danio rerio
Database: FishEnrichr library Phenotype GeneRIF Predicted zscore
Set type: genes predicted for the term from their co-expression with genes already linked to it

Genes (99):
- ruvbl1 (RuvB-like AAA ATPase 1)
- ttk (ttk protein kinase)
- dtl (denticleless E3 ubiquitin protein ligase adapter)
- dvl2 (dishevelled segment polarity protein 2)
- ahctf1 (AT-hook containing transcription factor 1)
- mylipa (myosin regulatory light chain interacting protein a)
- rad21a (RAD21 cohesin complex component a)
- smo (smoothened, frizzled class receptor)
- gpc4 (glypican 4)
- irag2 (inositol 1,4,5-triphosphate receptor associated 2)
- hdac1 (histone deacetylase 1)
- tbp (TATA box binding protein)
- unga (uracil DNA glycosylase a)
- hcfc1a (host cell factor C1a)
- ctnnb2 (catenin, beta 2)
- cdk2 (cyclin dependent kinase 2)
- ctcf (CCCTC-binding factor (zinc finger protein))
- vangl2 (VANGL planar cell polarity protein 2)
- cxadr (CXADR cell adhesion molecule)
- snu13b (SNU13 homolog, small nuclear ribonucleoprotein b (U4/U6.U5))
- flii (FLII actin remodeling protein)
- arf5 (ADP-ribosylation factor 5)
- sox19b (SRY-box transcription factor 19b)
- ctnna1 (catenin alpha 1)
- ajuba (ajuba LIM protein)
- rbpja (recombination signal binding protein for immunoglobulin kappa J region a)
- pwp2h (PWP2 small subunit processome component)
- spns1 (SPNS lysolipid transporter 1, lysophospholipid)
- rrm2 (ribonucleotide reductase M2 polypeptide)
- plxnb2a.1 (plexin b2a, tandem duplicate 1)
- aurka (aurora kinase A)
- arf1 (ARF GTPase 1)
- znf574 (zinc finger protein 574)
- hmmr (hyaluronan mediated motility receptor)
- ror2 (receptor tyrosine kinase-like orphan receptor 2)
- selenoh (selenoprotein H)
- ryk (receptor like tyrosine kinase)
- snai1a (snail family zinc finger 1a)
- fbl (fibrillarin rRNA 2'-O-methyltransferase)
- tjp3 (tight junction protein 3)
- axin1 (axin 1)
- cyp11a1.1 (cytochrome P450 family 11 subfamily A member 1, tandem duplicate 1)
- ssrp1a (structure specific recognition protein 1a)
- id1 (inhibitor of DNA binding 1, HLH protein)
- sass6 (SAS-6 centriolar assembly protein)
- smarca4a (SWI/SNF related BAF chromatin remodeling complex subunit ATPase 4a)
- smyd5 (SMYD family member 5)
- epcam (epithelial cell adhesion molecule)
- bmb (brambleberry)
- sae1 (SUMO1 activating enzyme subunit 1)
- nus1 (NUS1 dehydrodolichyl diphosphate synthase subunit)
- jmjd6 (jumonji domain containing 6, arginine demethylase and lysine hydroxylase)
- top2a (DNA topoisomerase II alpha)
- med24 (mediator complex subunit 24)
- tmprss4a (transmembrane serine protease 4a)
- lnx2b (ligand of numb-protein X 2b)
- pak4 (p21 protein (Cdc42/Rac)-activated kinase 4)
- tnpo2a (transportin 2a)
- epb41l5 (erythrocyte membrane protein band 4.1 like 5)
- smad5 (SMAD family member 5)
- dkc1 (dyskerin pseudouridine synthase 1)
- fzd7b (frizzled class receptor 7b)
- elavl1a (ELAV like RNA binding protein 1a)
- esco2 (establishment of sister chromatid cohesion N-acetyltransferase 2)
- nucleolin (nucleolin multifunctional protein)
- cnot8 (CCR4-NOT transcription complex, subunit 8)
- ncaph (non-SMC condensin I complex, subunit H)
- prim1 (DNA primase subunit 1)
- rac1a (Rac family small GTPase 1a)
- ezh2 (enhancer of zeste 2 polycomb repressive complex 2 subunit)
- pou5f3 (POU domain, class 5, transcription factor 3)
- rbmx (RNA binding motif protein X-linked)
- cdc25b (cell division cycle 25B)
- uhrf1 (ubiquitin-like with PHD and ring finger domains 1)
- nanog (nanog homeobox)
- sox11b (SRY-box transcription factor 11b)
- desi2 (desumoylating isopeptidase 2)
- st14a (ST14 transmembrane serine protease matriptase a)
- rarab (retinoic acid receptor, alpha b)
- gdf3 (growth differentiation factor 3)
- cdc6 (cell division cycle 6 homolog (S. cerevisiae))
- mapk14a (mitogen-activated protein kinase 14a)
- kif11 (kinesin family member 11)
- metap2b (methionyl aminopeptidase 2b)
- sall4 (spalt-like transcription factor 4)
- fgfr1a (fibroblast growth factor receptor 1a)
- mtrex (Mtr4 exosome RNA helicase)
- ncapd2 (non-SMC condensin I complex, subunit D2)
- aspm (assembly factor for spindle microtubules)
- pard6gb (par-6 family cell polarity regulator gamma b)
- racgap1 (Rac GTPase activating protein 1)
- cdt1 (chromatin licensing and DNA replication factor 1)
- gspt1l (G1 to S phase transition 1, like)
- aurkb (aurora kinase B)
- ccnd1 (cyclin D1)
- plk1 (polo-like kinase 1 (Drosophila))
- prmt6 (protein arginine methyltransferase 6)
- ruvbl2 (RuvB-like AAA ATPase 2)
- chd7 (chromodomain helicase DNA binding protein 7)
